Organism: Rattus norvegicus
Source: miEAA, miRWalk Pathways mature

microRNAs (5):
rno-miR-384-5p, rno-miR-320-3p, rno-miR-206-3p, rno-miR-1-3p, rno-miR-290

microRNA set: rno04150 mTOR signaling pathway
